amino acid transport (GO:0006865)
Danio rerio, FishEnrichr library GO Biological Process 2018

Set type: genes annotated to a Gene Ontology biological process

Genes (34):
si:ch73-352p4, si:dkey-126h10, si:dkeyp-120h9, slc32a1, slc36a1, slc36a4, slc38a10, slc38a11, slc38a2, slc38a3a, slc38a3b, slc38a4, slc38a5a, slc38a5b, slc38a6, slc38a7, slc38a8a, slc38a8b, slc38a9, slc3a1, slc43a1a, slc43a1b, slc43a2a, slc43a2b, slc6a19a.1,
slc7a10a, slc7a10b, slc7a11, slc7a5, slc7a6, slc7a7, slc7a8b, slc7a9, zmp:0000001267
